NICN1 (Homo sapiens): relations recorded in curated interaction databases

NICN1 interacts with ATP6V0D2 (IntAct/BioGRID) [PMID 32296183]; CSTPP1 (IntAct/BioGRID) [PMID 26186194, 28514442, 33961781]; LRRC49 (IntAct/BioGRID) [PMID 28514442, 33961781]; LTN1 (BioGRID) [PMID 29540532]; NFKBID (IntAct/BioGRID) [PMID 32296183]; P4HA3 (IntAct/BioGRID) [PMID 32296183]; POGZ (IntAct/BioGRID) [PMID 32296183]; RUSC1 (IntAct/BioGRID) [PMID 32296183]; SANBR (IntAct/BioGRID) [PMID 28514442, 33961781]; SMG8 (IntAct/BioGRID) [PMID 28514442, 33961781]; TBC1D19 (IntAct/BioGRID) [PMID 28514442, 33961781]; TENT5B (IntAct/BioGRID) [PMID 32296183]; TLX3 (IntAct/BioGRID) [PMID 32296183]; TOP3B (BioGRID) [PMID 35748872]; TPGS1 (IntAct/BioGRID) [PMID 28514442, 33961781]; TPGS2 (IntAct/BioGRID) [PMID 28514442, 33961781]; TRAPPC2 (IntAct/BioGRID) [PMID 32296183]; TRAPPC2B (BioGRID) [PMID 32296183]; TTC9C (IntAct/BioGRID) [PMID 32296183]; TTLL1 (IntAct/BioGRID) [PMID 28514442, 33961781]; UBB (IntAct/BioGRID) [PMID 28514442, 33961781]; ZNF77 (IntAct/BioGRID) [PMID 32296183].
NICN1 is in a complex with LRRC49 (IntAct) [PMID 14681455, 17499049, 34782749, 35357568]; TPGS1 (IntAct) [PMID 14681455, 17499049, 34782749, 35357568]; TPGS2 (IntAct) [PMID 14681455, 17499049, 34782749, 35357568]; TTLL1 (IntAct) [PMID 14681455, 17499049, 34782749, 35357568].